# phosphatase

Organism: Homo sapiens
Source: Harmonizome dataset GeneRIF Biological Term Annotations
Set type: biological term
Association: gene-biological term associations from literature-supported statements describing functions of genes
Measurement: association by literature curation

Genes (592):
CDK1, VAC14, IFNB1, RB1, HSPA4, MTMR3, ARFGEF1, IGF2, PTPN4, TOX4, TOB1, PPP2R5D, PDXP, DUSP23, HSPB1, RBL1, KCNMB4, MIR155, BRSK1, RPRD1B, VDR, MIR425, PINK1, NUAK1, AKT1,
PPFIA4, FHL2, ANP32A, RRBP1, CD5, PPARG, AXL, WNT3A, PPM1F, BMP4, PLPP6, PTPRJ, TAL1, DUSP16, KCNQ1, LCK, PTP4A3, LRRK2, TSC2, NCAPD3, BANF1, BMP5, PPP1R10, G6PC3, ADAM17,
CYBB, STAT3, PTPN20, TTK, FURIN, PTPN3, APOE, PPP2CA, RPRD1A, KPNA1, MID1, KRAS, PLPP3, SMAD3, TLX1, CDK2, RRM2B, IGFBP5, SNAP23, NFKBIE, DUSP14, ITGA1, RPSA, PIGO, MIR32,
ABCA1, PIK3CG, ILK, SLC12A2, NR3C1, LPIN1, SLC6A2, GPHN, SRC, ROCK2, BCR, MAN2C1, PIK3R1, PDLIM7, PHACTR3, HCRTR1, PPP5C, PTPN14, GARS1, PTGER2, PPP1R14B, NEDD4, GTF2F1, SDC2, PTPRC,
CREM, SLC7A11, IL6, MIR214, MAPK8, SH3RF2, MDGA1, CILK1, LATS1, GDE1, APEX1, PHLPP2, LPXN, CACYBP, RCAN1, NOTCH1, SOCS6, NCOR2, JUN, INSR, BPNT2, PTPN12, CNEP1R1, PRKDC, MSX2,
EGR1, PTPRN2, PPM1L, ACP6, MTM1, GRB2, APPL1, IFNG, CTDSPL, ESPL1, PRKCD, PTPRE, ACTN4, INPP5K, ASIC1, HSPG2, CHUK, TPX2, PPP2CB, CHEK2, EYA1, MAPK12, IRF8, INPPL1, IL4,
DKK1, MIR21, PTPRN, PGAM5, PPP3CB, KIF3A, CTDSP1, CACNA1C, ALPL, ARRB2, KCNE1, DUSP6, PAK2, TIMP2, MME, PDPK1, ITGA2B, CYP1A1, BOD1, LGMN, MAPK14, CSF2, KL, ADORA2A, IL4R,
JAK2, ALPI, TNS2, PPP1R3D, MTMR6, FLI1, PPP2R3A, EGFR, CSNK1E, ABL1, VPS29, LMTK2, SMN1, STAT5A, BLNK, PDE4D, DNM1L, RAF1, PPP1CB, SIRPA, PPP1R2C, PPM1G, RAPGEF1, CD44, TNFRSF11B,
PRKD3, ETS1, ALPG, STAT6, RPS6, SPRY2, PTGS2, BMPR2, HSPA8, PPP1R14C, DUSP1, PDCD10, PPP1CC, SIAH2, PPP2R1B, YBX1, RUNX2, CTNNB1, SGPP1, ALK, ROCK1, KCNK3, ATM, PPP3CA, COP1,
SOST, MPRIP, MAP2, NOD2, CRYAA, PXYLP1, LEP, LPIN3, SIX6, CDC42, AURKB, ABCG2, PTPN6, S1PR2, BMP2, CD38, SNCA, PTPRD, INPP4B, CDC14B, EPHB1, ADORA2B, MAP2K3, MTOR, BMI1,
MAPK6, PTK2, VCP, INPP5D, ORC2, MYD88, EPM2A, WDR82, STAT1, KCNH1, ITGAV, RHOA, APP, LRP6, WT1, INPP5F, RELA, SGO1, PLEKHA1, HUNK, DUSP11, MIR29A, KLK3, GH1, CFTR,
PPM1D, IGFBP1, SEMA3A, PPP1R12B, IKBKG, CALB1, CAT, RIPK2, IGFBP3, CD300A, CCNB1, MDK, CTDNEP1, PPP2R5C, NUAK2, AKAP1, BTRC, ST6GAL1, KCNN4, CDH2, LGALS3, PTPN2, SGMS2, UNG, PPA1,
HDAC1, NPY, BMP6, KCNH2, DUSP26, PTPN22, EIF4EBP1, PTPRR, MTMR12, TNFAIP3, AURKA, PTN, CTDSP2, H2AC12, LPIN2, PLPP1, HSPA1A, TP53, ERBB2, PPM1K, PTPRZ1, EPHX2, PTPRF, NQO1, PREX2,
SYNJ1, PHETA1, UBASH3B, GAB1, CAMK2G, MAPK3, PUDP, CDKN1B, DUSP10, INPP5B, PSPH, POU2F3, CCL2, SGPP2, LCMT1, CCNG1, ADIPOQ, PPP2R2B, TGFB1, ZAP70, CHEK1, PTPN11, KIR2DL4, STK24, DUSP22,
AKAP6, SLC9A1, ITGB1, ATR, IRS1, APC, PPP1R3B, MTMR14, MAPT, CRP, TOP2A, CDC25A, PTPRS, CIP2A, PIK3CA, YWHAB, PTP4A1, PDGFRB, PIN1, SMAD2, PRKD2, WWC1, HDAC6, HDAC4, PTP4A2,
CDKN3, CSF1R, ALPQTL4, PTPA, TNFSF11, BGLAP, PTEN, MIR17, PPP1R7, RBL2, ADA, ADAM10, ACP1, PLD1, GJA1, PLPP4, IL34, OCRL, KNL1, IGF1, IRAK1, PIK3R2, EIF2AK2, SIRT1, PTPRA,
FASN, FZR1, TAB1, IL2, BCL2L1, PGR, COL10A1, PAX6, CXCL8, TGFBR1, PPM1H, ESR1, PPP1R12C, BCL2, RPS6KB1, HSF2, RAPGEF6, CDH1, PRKG1, EPAS1, GSK3A, CFL1, EIF6, SKAP2, PTPN1,
MTA1, PLAU, RBPJ, PPP4R3B, HTT, IL1B, CD9, KLF5, INS, IKBKB, EFNA1, H2AX, FHL3, EGF, CD46, GAB2, HNF1A, BRSK2, TNS1, PLPPR5, KISS1R, KRT8, ITGB3, CDK5RAP3, CD247,
DUSP3, FYN, PTPRVP, PTPRT, MINK1, IL16, NFKB1, PTPRB, SHC1, TIPRL, AKR1B1, ARRB1, NHLRC1, GYS1, ENPP1, DUSP8, ALPP, RAC1, CDC25C, STMN1, ACP3, LRP5, SALL4, TP53BP1, PLPP5,
VEGFA, LYN, EPHA2, BUB1B, DUSP4, CCM2, PHETA2, PPP1CA, ACP5, PPP4R2, PDCD4, NISCH, NF1, SET, ADCY8, CYP17A1, PPME1, TOR1AIP1, PPP2R2A, PIKFYVE, MMP13, DPP4, ITGAX, PPP1R12A, STK11,
LGALS1, PPP6C, WNT1, MET, MEF2A, CDC14A, PTPN23, CD4, HDAC2, FABP4, PTPRO, MIR199B, PHLPP1, EIF2A, PPP1R2, PPP1R3A, PTPRK, PDP1, BCCIP, ESRRG, NEK2, KDR, PPP4C, SRXN1, PRKCB,
GRAP2, PPP2R1A, IL11, PF4, SIRT7, SP1, H2BC21, H3-4, XIAP, SDC3, BAX, VTN, FIG4, MAPK1, SCN5A, MINPP1, CASP3, FCGR2A, PHPT1, PTPRM, HRAS, FPR1, AGAP3, ZMYND10, TNF,
MTMR2, PPP4R3A, COL2A1, AKAP5, GOT1, ARL2, NR0B2, SSU72, SSH1, DUOX1, CTTN, AR, ARFGEF2, SLC12A5, UBLCP1, PLK1, PPM1A, CDCA2, CTSC, PPM1B, SYMPK, FOXO3, ASIC2, SLC4A1, MAP2K4,
PTPN7, PXN, CALCA, IL1A, DUSP12, SLC6A3, SGMS1, CCNA2, MS4A3, SMYD3, PPP2R5A, FOS, PTPN9, PTP4A2P1, PTPN13, CDC25B, PTPRG
